Organism: Drosophila melanogaster
Source: Gene Ontology annotations
Aspect: biological process
Evidence codes: IMP mutant phenotype

Genes annotated directly (1):
- Cipc (Clock interacting protein circadian): involved in, IMP PMID:34331859

Further genes annotated to more specific terms (7):
sand, mir-375, InR, Dop1R2, trsn, Bx, Fbxl4

GO term: negative regulation of circadian rhythm
Any process that stops, prevents, or reduces the frequency, rate or extent of a circadian rhythm behavior.
Identifier: GO:0042754
Synonyms: down regulation of circadian rhythm; down-regulation of circadian rhythm; downregulation of circadian rhythm
Parent terms: is a regulation of circadian rhythm; is a negative regulation of biological process
Regulates: negatively regulates circadian rhythm
Child terms with annotated genes: negative regulation of circadian sleep/wake cycle, sleep (5); negative regulation of locomotor rhythm (2)
